P3.p male
Caenorhabditis elegans, Alliance of Genome Resources curated wild-type expression

descendent cell of post-embryonic blast cell P3, posterior in male.

Identifier: WBbt:0008111
Parent terms: is a P3.p; is a hyp7 precursor cell

Genes expressed here (3):
- lin-17 (Frizzled-4): (Nematoda Life Stage, in situ reporter) PMID:16631156
- lin-39 (Homeobox protein lin-39): (Nematoda Life Stage, in situ reporter) PMID:8101474
- ref-2 (Zinc finger transcription factor ref-2): (Nematoda Life Stage, immunohistochemistry) PMID:12091304
